# neuropathy

Organism: Homo sapiens
Source: DISEASES (Jensen lab), knowledge channel; confidence from 1 to 5

A nervous system disease that is located in nerves or nerve cells.

Genes annotated directly: confidence 4, UniProtKB-KW (84):
ACOX1 ALG14 ALG2 AP1S1 APOA1 ATL1 ATL3 ATP11A CADM3 CCT5 CFAP276 COL13A1 COQ7 CTDP1 DCAF8 DGUOK DHX16 DIAPH3 DMXL2 DNAJC3 DNAJC30 DPAGT1 DST EMILIN1 FBLN5
FBXO38 FDXR FLVCR1 GAN GBE1 GBF1 IARS2 ITPR3 JAG1 KLC2 LRP4 MT-CO1 MT-CO3 MT-CYB MT-ND2 MT-ND5 MYH14 MYO9A NDUFS2 NEMF NUDT2 OTOF PDXK PMP2 POLG
POLR3B PRDM12 PREPL PRICKLE2 PRICKLE3 PSMC3 REEP1 RFC1 RPIA RRM2B RTN2 SCN11A SLC18A3 SLC25A1 SLC25A19 SLC5A6 SLC5A7 SNAP25 SNAP29 SORD SPTAN1 SPTBN4 SPTLC2 SYT2 TECPR2
TFG TMEM43 TTR TWNK TYMP UQCRC1 VAMP1 VRK1 VWA1

Genes annotated directly: confidence 5, MedlinePlus | confidence 4, UniProtKB-KW (90):
CHAT, RAB7A, HSPB1, EGR2, FGD4, MED25, MORC2, MT-ATP6, DNMT1, DCTN1, MME, AGRN, MPV17, ELP1, PRX, SIGMAR1, SH3TC2, SPG11, BSCL2, MCM3AP, SBF1, MTMR2, TRPV4, MT-ND4L, PDK3,
MT-ND6, GDAP1, HSPB3, BAG3, PMP22, NEFH, MFN2, KIF1A, LMNA, SCN4A, VCP, SBF2, HSPB8, COX6A1, ATP7A, LRSAM1, CHRNA1, RETREG1, DHTKD1, WNK1, IGHMBP2, MT-ND4, NGF, GJB1, AIFM1,
NDRG1, MUSK, SURF1, HARS1, GFPT1, COA7, CNTNAP1, HK1, DYNC1H1, LITAF, PRPS1, INF2, SLC25A46, DNAJB2, GARS1, CHRNB1, ATP1A1, WARS1, TRIM2, SLC12A6, DNM2, MT-ND1, NAGLU, CHRND, RAPSN,
KIF1B, SPTLC1, HINT1, YARS1, GNB4, PLEKHG5, AARS1, DOK7, COLQ, CHRNE, FIG4, NEFL, MARS1, KARS1, ABHD12

Genes annotated directly: confidence 5, MedlinePlus (21):
ARHGEF10 ATP2A1 CHN1 DCTN2 DRP2 FRMD7 JPH1 KIF21A KIF5A MAFB OPA3 PHOX2A PLEC PTRH2 SCN9A SCO2 SEPTIN9 SETX SGPL1 TUBB2B TUBB3

Further genes annotated to more specific terms (294):
ABHD16A, ABHD5, ACAD9, ACADVL, ACTA1, ADRB2, AFG3L2, ALDH18A1, ALMS1, ALS2, AMFR, AMPD2, ANG, ANKH, ANO5, ANXA11, AP4B1, AP4E1, AP4M1, AP4S1, AP5Z1, APC, APTX, AR, ARL6IP1,
ASAH1, ATP13A2, ATP5MC3, ATXN2, B3GALNT2, B4GALNT1, B4GAT1, BET1, BGN, BICD2, BIN1, C19orf12, C9orf72, CACNA1S, CAPN1, CAPN3, CAV3, CCDC78, CCNF, CEP290, CFL2, CHCHD10, CHKB, CHMP2B, CHRNG,
CISD2, CLCN1, CNBP, COL11A1, COL12A1, COL1A1, COL5A1, COL6A1, COL6A2, COL6A3, COMT, COQ2, COQ4, COQ6, COQ8A, COQ8B, COQ9, CPT1C, CRPPA, CRYAB, CTNNB1, CYLD, CYP2U1, CYP7B1, DAG1,
DAO, DDHD1, DDHD2, DES, DMPK, DNA2, DNAJB6, DPM1, DPM2, DPM3, DSTYK, DUX4, DYSF, ELP3, EMD, ENTPD1, ERBB4, ERLIN1, ERLIN2, FA2H, FARS2, FBN2, FBXL4, FGGY, FHL1,
FICD, FKRP, FKTN, FLNC, FOXL2, FUS, GATA4, GBA2, GGPS1, GIPC1, GJA1, GJC2, GLRA1, GLRB, GMPPB, GNE, GOSR2, GSTM1, HACE1, HCN4, HMGCR, HNRNPA1, HNRNPA2B1, HNRNPDL, HPDL,
HSPD1, HTR2A, IBA57, IL6R, INPP5K, IQCB1, ITGA7, JAG2, KBTBD13, KIDINS220, KLHL40, KLHL41, KPNA3, KY, L1CAM, LAMA2, LARGE1, LDB3, LIMS2, LMOD3, LRP12, LRP2, MAG, MAPT, MATR3,
MATR3-2, MCCC1, MCCC2, MECP2, MGME1, MMP14, MSTN, MT-TF, MT-TH, MT-TI, MT-TK, MT-TL1, MT-TP, MT-TS1, MT-TS2, MT-TT, MT-TV, MTM1, MTRFR, MYBPC1, MYH3, MYH6, MYH7, MYL2, MYOT,
MYPN, NEB, NEK1, NF2, NFU1, NIPA1, NPHP1, NPHP4, NT5C2, ODAM, OPA1, OPTN, OTULIN, PABPN1, PCYT2, PDSS1, PDSS2, PEX7, PFKM, PFN1, PHYH, PI4KA, PIK3R5, PLP1, PNKP,
PNPLA6, POGLUT1, POLG2, POMGNT1, POMGNT2, POMK, POMT1, POMT2, POPDC1, POPDC3, PRPH, PYROXD1, REEP2, RNASEH1, RNF170, RRM1, RXYLT1, RYR1, SACS, SCN5A, SDCCAG8, SELENOI, SELENON, SGCA, SGCB,
SGCD, SGCG, SIL1, SLC16A2, SLC22A5, SLC25A4, SLC29A3, SLC33A1, SLC52A2, SLC52A3, SLC6A4, SLC6A5, SLC9A6, SMCHD1, SMN1, SMN2, SNUPN, SOD1, SPART, SPAST, SPEG, SPG21, SPG7, SPTSSA, SQSTM1,
STAC3, SUCLA2, SVIL, SYNE1, SYNE2, TAAR1, TARDBP, TBK1, TCAP, TIA1, TIMM8A, TK2, TMEM106B, TMEM63C, TNNI2, TNNT1, TNNT3, TNPO3, TOP3A, TOR1AIP1, TPM2, TPM3, TRAPPC11, TRIM32, TRIP4,
TRPM7, TTN, TUBA4A, UBA1, UBAP1, UBQLN2, UBQLN4, UCHL1, UNC45B, VAPB, VHL, VPS37A, WASHC5, WDR19, WFS1, XRCC1, ZFPM2, ZFYVE26, ZFYVE27

Identifier: DOID:870
Synonyms: peripheral neuropathy
Parent terms: is a peripheral nervous system disease
Child terms with annotated genes: hereditary sensory and autonomic neuropathy (9); agenesis of the corpus callosum with peripheral neuropathy (1); mononeuropathy (8); neuritis (8); motor peripheral neuropathy (163); brachial plexus neuropathy (1); neuromuscular disease (335); cranial nerve disease (55); axonal neuropathy (5); erythromelalgia (1)
